# Jervell-Lange Nielsen syndrome

Organism: Homo sapiens
Source: Alliance of Genome Resources disease annotations
Evidence codes: IAGP association of genotype and phenotype; IEA electronic annotation

A form of long QT syndrome that is associated with congenital deafness. It is characterized by abnormal cardioelectrophysiology involving the VOLTAGE-GATED POTASSIUM CHANNEL. It results from mutation of KCNQ1 gene (Subtype 1 or JLN1) or the KCNE1 gene (Subtype 2 or JLN2).

Associated genes (2):
- KCNE1 (potassium voltage-gated channel subfamily E regulatory subunit 1): implicated, IAGP PMID:9445165; IAGP PMID:16987820; IAGP | implicated via orthology, IEA based on Kcne1 (Mmu)
- KCNQ1 (potassium voltage-gated channel subfamily Q member 1): implicated, IAGP PMID:12051962; IAGP | implicated via orthology, IEA based on Kcnq1 (Mmu), kqt-3 (Cel)

Identifier: DOID:2842
Synonyms: cardio-auditory-syncope syndrome; Cardioauditory Syndrome of Jervell and Lange Nielsen; Deafness, Congenital, and Functional Heart Disease; Jervell and Lange Nielsen Syndrome; Jervell and Lange-Nielson syndrome; Prolonged QT Interval in EKG and Sudden Death
Parent terms: is a long QT syndrome
